Compounds and their targets, DGIdb
Organism: Homo sapiens

VCL-1M01: IL2 (TTD)
HUMAN INTERLEUKIN-2: IL2 (TTD)
LEUVECTIN: IL2 (TTD)
AIR-insulin: IL2 (TTD)
IL-2/CD40L-expressing leukemia vaccine: IL2 (TTD); CD40LG (TTD)
CARBOXYAMIDOTRIAZOLE OROTATE: IL2 (TTD); PIK3CA (JAX-CKB)
MESMULOGENE ANCOVACIVEC: IL2 (vaccine; TALC, TTD); MUC1 (vaccine; TALC, TTD)
NN-8226: IL20 (TTD)
FLETIKUMAB: IL20 (inhibitor; ChEMBL)
IL-21: IL21 (TTD)
NNC0114-0006: IL21 (binder; ChEMBL, TTD)
ATR-107: IL21R (TTD)
Ab-01: IL21R (TTD)
DENENICOKIN: IL21R (TdgClinicalTrial)
EFMARODOCOKIN ALFA: IL22 (TTD)
ILV-095: IL22 (TTD)
FEZAKINUMAB: IL22 (inhibitor; ChEMBL, TTD)
EBDAROKIMAB: IL23A (inhibitor; ChEMBL); IL12A (inhibitor; ChEMBL); IL12B (inhibitor; ChEMBL)
BRAZIKUMAB: IL23A (inhibitor; ChEMBL); IL12B (inhibitor; ChEMBL)
MIRIKIZUMAB: IL23A (inhibitor; ChEMBL); IL12B (inhibitor; ChEMBL); IL12A (TTD)
BRIAKINUMAB: IL23A (inhibitor; ChEMBL, TdgClinicalTrial); IL12B (inhibitor; ChEMBL, TTD, TdgClinicalTrial); IL12A (inhibitor; ChEMBL, TdgClinicalTrial)
Anti-IL-23: IL23R (TTD)
INGN-241: IL24 (TTD)
INGN 242: IL24 (TdgClinicalTrial)
M-1095: IL25 (TTD); IL17A (inhibitor; ChEMBL, TTD); IL17F (inhibitor; ChEMBL)
INTERLEUKIN-2 GENE: IL2RA (NCI)
LENTINAN: IL2RA (NCI)
MONOCLONAL ANTIBODY R24: IL2RA (NCI)
FARNESYLTRANSFERASE/GERANYLGERANYLTRANSFERASE INHIBITOR L-778,123: IL2RA (NCI)
AUTOLOGOUS TUMOR CELLS: IL2RA (NCI)
EF-2: IL2RA (NCI)
DHA-PACLITAXEL: IL2RA (NCI)
DINITROCHLOROBENZENE: IL2RA (NCI); NOS2 (NCI); CCL17 (NCI)
TOTAL PARENTERAL NUTRITION: IL2RA (NCI); SI (NCI); CYP2E1 (NCI)
CHT-25: IL2RA (TTD)
RFT-5.dgA: IL2RA (TTD)
INTERLEUKIN-2 EXPRESSING PLASMID: IL2RA (TdgClinicalTrial); IL2RB (TdgClinicalTrial); IL2RG (TdgClinicalTrial)
ANTI-TAC 90 Y-HAT: IL2RA (binder; ChEMBL)
CAMIDANLUMAB TESIRINE: IL2RA (binder; ChEMBL)
LMB-2: IL2RA (binder; ChEMBL, TTD)
